Organism: Homo sapiens
Source: miEAA, GO Annotations indirect mature

microRNAs (74):
- hsa-miR-1-3p
- hsa-miR-103a-3p
- hsa-miR-132-3p
- hsa-miR-133a-3p
- hsa-miR-1343-5p
- hsa-miR-136-3p
- hsa-miR-142-3p
- hsa-miR-155-5p
- hsa-miR-185-3p
- hsa-miR-19a-3p
- hsa-miR-19b-3p
- hsa-miR-204-5p
- hsa-miR-208a-3p
- hsa-miR-208b-3p
- hsa-miR-21-5p
- hsa-miR-210-3p
- hsa-miR-211-5p
- hsa-miR-2110
- hsa-miR-296-3p
- hsa-miR-29a-3p
- hsa-miR-30a-3p
- hsa-miR-3133
- hsa-miR-3147
- hsa-miR-3148
- hsa-miR-3150a-3p
- hsa-miR-3175
- hsa-miR-335-5p
- hsa-miR-3938
- hsa-miR-3978
- hsa-miR-4270
- hsa-miR-4283
- hsa-miR-4300
- hsa-miR-4425
- hsa-miR-4441
- hsa-miR-4487
- hsa-miR-4489
- hsa-miR-4492
- hsa-miR-4498
- hsa-miR-4505
- hsa-miR-450a-2-3p
- hsa-miR-4511
- hsa-miR-4632-3p
- hsa-miR-4668-5p
- hsa-miR-4731-5p
- hsa-miR-4755-3p
- hsa-miR-4755-5p
- hsa-miR-4780
- hsa-miR-5001-5p
- hsa-miR-5006-3p
- hsa-miR-514a-3p
- hsa-miR-514b-3p
- hsa-miR-5591-5p
- hsa-miR-5787
- hsa-miR-6124
- hsa-miR-623
- hsa-miR-6726-5p
- hsa-miR-6752-3p
- hsa-miR-6754-5p
- hsa-miR-6763-5p
- hsa-miR-6778-5p
- hsa-miR-6780b-3p
- hsa-miR-6785-3p
- hsa-miR-6791-5p
- hsa-miR-6801-3p
- hsa-miR-6810-3p
- hsa-miR-6810-5p
- hsa-miR-6825-5p
- hsa-miR-6846-3p
- hsa-miR-6857-5p
- hsa-miR-7106-5p
- hsa-miR-762
- hsa-miR-890
- hsa-miR-920
- hsa-miR-939-5p

microRNA set: cardiac conduction (GO:0061337)
